Organism: Caenorhabditis elegans
Source: WormEnrichr library GO Biological Process AutoRIF Predicted zscore
Set type: genes predicted for the term from their co-expression with genes already linked to it

Genes (200):
zag-1, osg-1, rgs-6, rgs-1, efn-4, rpm-1, ceh-44, R04E5.8, Y39G10AR.11, unc-33, C06B8.7, grk-1, unc-73, nhl-3, mapk-15, syd-9, apa-2, C05E11.3, afd-1, ark-1, unc-40, chd-3, ssl-1, dys-1, cls-3,
jmjd-3.1, unc-34, ten-1, unc-44, ceh-6, daf-19, hst-3.2, baz-2, ehs-1, C29H12.6, unc-16, rpi-2, sup-37, dpy-27, fmil-1, M02E1.1, F25F8.1, vps-50, hbl-1, mbk-2, F52G3.1, pqn-80, sad-1, dsh-1, daf-3,
cdh-4, gei-4, lrp-2, slo-1, snrp-200, ldb-1, nsy-1, madd-2, dpy-21, frm-3, cdh-1, lgl-1, C35E7.4, sor-1, pis-1, let-526, coh-1, dlg-1, tol-1, unc-41, rig-1, W03G11.4, arrd-4, ptp-1, toca-1,
toe-4, cfi-1, mab-20, spat-3, T04C9.1, cnt-2, F33G12.6, F54C8.6, rin-1, bug-1, set-19, cdh-9, wnk-1, grdn-1, F28E10.1, sam-10, zfh-2, vab-1, plx-2, F57A8.1, syg-1, shn-1, chd-7, che-3, mig-38,
egl-30, Y54G2A.26, lrch-1, Y43F8C.3, chts-1, cdh-3, miz-1, set-16, K09F5.6, pac-1, lat-1, sur-2, vab-3, gogo-1, din-1, lin-17, F26F12.3, F39C12.1, jac-1, sdn-1, wdfy-3, sax-3, hmp-1, gap-2, cbp-1,
mig-10, magi-1, F47G4.4, Y73F8A.5, ncx-3, csk-1, F14B4.1, B0198.3, zfp-1, Y50D7A.8, daf-1, pqn-41, ddr-1, ncam-1, pqn-15, ddr-2, rig-4, F46H5.4, jnk-1, max-1, plx-1, Y64G10A.7, nrx-1, pqn-87, dep-1,
syg-2, lin-59, ebax-1, ptrg-1, ttx-1, syd-1, mel-11, smp-1, ZK287.1, elks-1, src-1, lrk-1, jip-1, lron-11, spc-1, snx-27, fmi-1, gei-8, anoh-2, agr-1, syd-2, lst-6, epc-1, K10C3.4, egl-27,
Y67D8C.9, unc-26, sma-1, dip-2, sax-7, cam-1, zoo-1, lad-2, mrck-1, myrf-2, unc-70, sma-9, aex-3, nlr-1, apb-1, hmr-1, alg-1, kal-1, gpb-1, vab-15, crb-1, F07C6.4, T28D6.4, unc-2, ptp-3

Set: hermaphrodite genitalia development (GO:0040035)
